Relations of Homo sapiens IL3RA in curated interaction databases, through Pathway Commons

IL3RA interacts with BMP10 (IntAct/BioGRID) [PMID 32296183]; C2CD2L (IntAct/BioGRID) [PMID 32296183]; CDC25A (IntAct/BioGRID) [PMID 21988832]; CDK1 (IntAct/BioGRID) [PMID 21988832]; CISH (BioGRID/HPRD) [PMID 7796808]; CLDN19 (IntAct/BioGRID) [PMID 32296183]; CSF2 (HPRD) [PMID 7957082]; CSF2RB (IntAct/HPRD) [PMID 8649415, 29374162]; CUX1 (BioGRID) [PMID 33961781]; EMP3 (IntAct/BioGRID) [PMID 32296183]; EPOR (HPRD) [PMID 7651724]; FGFR1 (BioGRID) [PMID 33961781]; FGFR2 (BioGRID) [PMID 33961781]; FOXP1 (IntAct/BioGRID) [PMID 21988832]; FYN (IntAct) [PMID 17474147]; GIMAP1 (IntAct/BioGRID) [PMID 32296183]; GNA12 (IntAct/BioGRID) [PMID 21988832]; GPBP1L1 (BioGRID) [PMID 33961781]; GRB2 (IntAct/BioGRID) [PMID 7523859, 17474147]; IL3 (IntAct/DIP/BioGRID/HPRD) [PMID 7957082, 8649415, 9278420, 29374162]; JAGN1 (IntAct/BioGRID) [PMID 32296183]; JAK1 (HPRD) [PMID 15988755]; JAK2 (HPRD) [PMID 15988755]; KAT5 (IntAct) [PMID 32814053]; LMO3 (IntAct) [PMID 32814053].
IL3RA interacts with LNX1 (IntAct/BioGRID) [PMID 21988832]; MARCHF3 (BioGRID) [PMID 35075102]; METTL9 (BioGRID) [PMID 33961781]; NCK1 (IntAct) [PMID 17474147]; NCR3LG1 (BioGRID) [PMID 33961781]; NEDD1 (BioGRID) [PMID 33961781]; NINJ2 (IntAct/BioGRID) [PMID 32296183]; NR0B2 (IntAct/BioGRID) [PMID 21988832]; PAQR5 (IntAct/BioGRID) [PMID 32296183]; PAX5 (BioGRID) [PMID 21988832]; PCDH10 (BioGRID) [PMID 33961781]; PLCG1 (IntAct) [PMID 17474147]; PPIP5K2 (BioGRID) [PMID 33961781]; PPP1CC (BioGRID) [PMID 23080069]; PRKCA (IntAct) [PMID 32814053]; PTPRD (BioGRID) [PMID 33961781]; SAE1 (IntAct/BioGRID) [PMID 21988832]; SERP1 (IntAct/BioGRID) [PMID 32296183]; SETDB1 (IntAct) [PMID 32814053]; SGK2 (IntAct/BioGRID) [PMID 21988832]; SLC22A6 (BioGRID) [PMID 33961781]; SLC39A11 (BioGRID) [PMID 33961781]; SMAGP (IntAct/BioGRID) [PMID 32296183]; STX7 (BioGRID) [PMID 33961781]; SYS1 (IntAct/BioGRID) [PMID 32296183].
IL3RA interacts with TEC (HPRD) [PMID 7651724]; TMEM128 (IntAct/BioGRID) [PMID 32296183]; TMEM147 (IntAct/BioGRID) [PMID 32296183]; TMEM254 (IntAct/BioGRID) [PMID 32296183]; TMEM65 (IntAct/BioGRID) [PMID 32296183]; TRARG1 (BioGRID) [PMID 32296183]; ULBP3 (BioGRID) [PMID 33961781]; VAMP5 (IntAct/BioGRID) [PMID 32296183]; VAV1 (HPRD) [PMID 7651724]; YWHAG (IntAct) [PMID 32814053].